Organism: Homo sapiens
Source: Harmonizome
Sets of genes/proteins extracted from pathway figures in research publications using optical character recognition, updated for 2024

PMC10878139__F5: SMAD2, SMAD3, SMAD4, TGFB2
  TGFB signaling pathway mediates the effect of the GR signaling pathway in the TM (Pathway Figure Optical Character Recognition, )
PMC2994033__F1: CYLD, FADD, TRADD, TRAF2
  Signaling complexes are induced by TNFA to mediate NFKB activation, apoptosis, and necroptosis (Pathway Figure Optical Character Recognition, )
PMC2735334__F1: AKT1, BAD, BCL2, BCR
  Carcinogenesis of Bcr-Abl in CML (Pathway Figure Optical Character Recognition, )
PMC10296091__F1: ADO, AR, BDNF
  A2AR effects in microglia, astrocytes, and synapses under physiological conditions (Pathway Figure Optical Character Recognition, )
PMC1664665__F2: APC, CDC42, GSK3B, RHO
  Regulation of the axon cytoskeleton by PI3K signalling (Pathway Figure Optical Character Recognition, )
PMC10750294__F8: MANF, MMP2, MMP9, NPM1, PCNA
  MANF Promotes Unexplained Recurrent Miscarriages by Interacting with NPM1 and Downregulating Trophoblast Cell Migration and Invasion (Pathway Figure Optical Character Recognition, )
PMC10378552__F2: MTOR, PTCH1, SHH, SMO, SUFU
  Exploring the Molecular Complexity of Medulloblastoma: Implications for Diagnosis and Treatment (Pathway Figure Optical Character Recognition, )
PMC11046063__F1: CUL1, CUL3, KEAP1, RBX1
  NRF2 signalling pathway (Pathway Figure Optical Character Recognition, )
PMC1603666__F9: EGF, MTOR, RHEB, TSC1, TSC2
  Erk- and PI3K-Akt-dependent cascades regulating mTOR signaling (Pathway Figure Optical Character Recognition, )
PMC2867239__F2: GLI2, GLI3, SHH
  The Primary Cilium as a Hedgehog Signal Transduction Machine (Pathway Figure Optical Character Recognition, )
PMC1322299__F1: SMAD2, SMAD3, SMAD4
  Tweaking Microtubules to Treat Scleroderma (Pathway Figure Optical Character Recognition, )
PMC10380532__F3: IL33, MTOR, STAT3
  mTOR Signaling Pathway and Gut Microbiota in Various Disorders: Mechanisms and Potential Drugs in Pharmacotherapy (Pathway Figure Optical Character Recognition, )
PMC2172491__F1: BAD, EIF4E, INS
  The PI3K–Akt–TSC–TOR pathway and feedback regulation of insulin/IGF-I signaling (Pathway Figure Optical Character Recognition, )
PMC10733979__F1: NNT, PRX, UCP1
  Key cellular metabolic pathways in which NAD(P)H and FAD are involved, including glycolysis, the TCA cycle, oxidative phosphorylation, fatty acid oxidation and synthesis, and the glutathione pathway (Pathway Figure Optical Character Recognition, )
PMC2593565__F3: EGFR, LTA, MYD88
  Epithelial barrier function by lactobacilli (Pathway Figure Optical Character Recognition, )
PMC10487967__F3: CGAS, COPA, IRF3, JUN
  Different roles of the cGAS–STING pathway in host defense and various diseases (Pathway Figure Optical Character Recognition, )
PMC2528242__F1: CD36, FOS, JUN, SP1, STAT3, TNF
  Peroxisome proliferator-activated receptorG and ligands: pathways and functions (Pathway Figure Optical Character Recognition, )
PMC2782452__F1: BAD, MDM2, MTOR, PTEN, TEC
  Different views of the Akt pathway/network (Pathway Figure Optical Character Recognition, )
PMC2639705__F9: CAT, CGA, GC
  Two Chromogranin A-Derived Peptides Induce Calcium Entry in Human Neutrophils by Calmodulin-Regulated Calcium Independent Phospholipase A2 (Pathway Figure Optical Character Recognition, )
PMC2013735__F4: ENAH, GEM, GNAT2, WAS
  GenMapp pathway showing the impact of 1 week of STZ-DM on transcription in pathways related to cytokines and the inflammatory response (Pathway Figure Optical Character Recognition, )
PMC10318600__F1: GPX4, GSR, NCOA4
  Signaling pathway of ferroptosis (Pathway Figure Optical Character Recognition, )
PMC1413672__F6: ILK, MTOR, PTEN
  Activation of PI3K signaling by PV (Pathway Figure Optical Character Recognition, )
PMC10136970__F3: CDK4, CDK6, EGF, EGFR, GRB2, PDK1
  Pan-pathway inhibition (Pathway Figure Optical Character Recognition, )
PMC2173691__F7: CAD, CDH1, CTNNB1, ERBB2
  Mechanisms of E-cadherin regulation in sparse and dense cultures of colon cancer cells (Pathway Figure Optical Character Recognition, )
PMC10040548__F5: CIT, MAL, NAMPT, PHGDH, QPRT
  Sirtuin-dependent metabolic and epigenetic regulation of macrophages during tuberculosis (Pathway Figure Optical Character Recognition, )
PMC10929203__F1: IL36G, IL6, TNF
  Exosomes in psoriasis pathogenesis (Pathway Figure Optical Character Recognition, )
PMC10418793__F6: FOS, JUN, MTOR, RELB, STAT3
  Major pathways involved in retinal inflammation (Pathway Figure Optical Character Recognition, )
PMC2631600__F1: DHCR7, HMGCR, SC5D
  The HMGCR pathway (Pathway Figure Optical Character Recognition, )
PMC1951533__F14: EGR1, GRB2, LHB, SRC
  Proline-Rich Tyrosine Kinase 2 Mediates Gonadotropin-Releasing Hormone Signaling (Pathway Figure Optical Character Recognition, )
PMC1083933__F2: BUB1, CCNB1, CDK1, MOS, MYT1
  Cell cycle trials in Salamanca (Pathway Figure Optical Character Recognition, )

Collection: PFOCR Pathway Figure Associations 2024
